Organism: Homo sapiens
Source: Alliance of Genome Resources disease annotations
Evidence codes: IAGP association of genotype and phenotype

Associated genes (1):
- SLC29A3 (solute carrier family 29 member 3): implicated, IAGP

Disease: histiocytosis-lymphadenopathy plus syndrome
A syndrome characterized by histiocytosis, hyperpigmentation, hypertrichosis, hepatosplenomegaly, heart anomalies, hearing loss, hypogonadism, and reduced height that has material basis in homozygous or compound heterozygous mutation in SLC29A3 on 10q22.1. This syndrome comprises features from 4 histiocytic disorders that were previously considered distinct: Faisalabad histiocytosis, sinus histiocytosis with massive lymphadenopathy, H syndrome, and pigmented hypertrichosis with insulin-dependent diabetes mellitus syndrome.
Identifier: DOID:0111278
Synonyms: Asrar Facharzt Haque Syndrome; Faisalabad histiocytosis; familial Rosai-Dorfman disease; histiocytosis and lymphadenopathy with or without cutaneous, cardiac, and/or endocrine features, joint contractures, and/or deafness; Histiocytosis with Joint Contractures and Sensorineural Deafness; HJCD
Parent terms: is a autosomal recessive disease; is a sensorineural hearing loss; is a syndrome; is a Sinus Histiocytosis; is a Contracture; is a Hoarseness
